ZNF32 (zinc finger protein 32)
Homo sapiens, ChEA3 tissue library, urinary

Content: genes co-expressed with the factor in samples of this tissue

Co-expressed genes (300):
MDP1, ZDHHC4, MYG1, CWC15, NBDY, RP11-108M9.5, CHMP4A, SRA1, OVCA2, ATE1OSP, GPS2, GABARAP, POLR1H, NUDT7, CBY1, SMIM26, ATG101, RP11-795F19.5, SERGEF, RNASE4, SAPCD1, MBL1P, GLUD1P2, TSTD3P, RPS4XP16,
RFPL1, FAM238A, TEX21P, CTXN2, MIPEPP3, MRPL36, RP11-756A22.7, MBLAC1, BBOF1, AC131097.4, ANG, DEFB109D, MED4, KCNK4, RP11-903H12.5, PGBD4P3, SULT1A3, RPS10P2, SNAPC5, AC016582.2, ARL6IP4, LGALS9DP, RP1-302G2.5, NUPR2, PPP1R2P1,
SIGLEC22P, RP11-369J21.13, AGAP10P, RP11-403P17.5, REP15, RP11-382B18.5, RP11-81A22.5, RP11-266K4.1, TEN1, RP11-77K12.5, PARP4P3, AC018804.6, RP5-937E21.8, RP4-614O4.11, SYNJ2BP-COX16, CTD-2313N18.7, PFN1P3, RP11-402G3.5, CTD-2285G11.1, WASHC2FP, CIBAR1, AP003419.11, ENPP7P1, NRN1L, FAM187B2P,
PAIP2, H3P4, IDSP1, TRGV2, RP11-505K9.4, OR52H2P, THTPA, VMA12, CYP4F25P, HCG27, C1QTNF9B, BMS1P21, CCDC192, TRGV1, RP11-508N22.9, ANTXRLP1, TZMP1, RP11-193F5.4, FAM238B, RP11-236F9.2, ZFP90, AC243587.1, HMGN2P5, MRPL35P3, RP11-506K19.1,
AP002884.2, RP11-403I13.9, GOLGA8M, SPTLC1P1, RP11-303G3.6, RP11-402G3.3, RP11-474N8.9, MRPS31P4, SRP54-AS1, RP11-586K12.13, AC009120.3, CCL27, FAM86FP, RP11-343C2.9, ORAI3, AC130709.1, PKD1L3, OR5BK1P, SMURF2P1, ST7, RP11-301M17.1, RP11-834C11.7, PTCHD3P1, CTC-295J13.3, PFN1P6,
PFN1P4, C14orf180, DEFB109B, HCG22, LSM1, FAM161B, RP11-885B4.2, AC005779.2, ZNF883, FAM90A1, SMIM10L2B, CHRM1, ILK, MRPS31, HSFY2, RPSAP41, AC090958.5, RP11-407P15.1, SUGT1P1, ZNF705EP, ABHD16A, XX-FW81066F1.2, LA16C-306E5.2, RP11-404P21.9, ZNF705A,
ARSLP1, RP11-763B22.3, AC213203.1, RP11-23J9.6, TPTE2P3, RP11-157L3.6, PHF24, TEX12, BMS1P7, RP11-123K3.4, AC007272.3, RP11-73B2.6, TRGV3, AC023908.1, OR5AH1P, NKX6-2, RP11-848G14.2, CH17-13I23.3, OR52V1P, XXBAC-BPG181B23.6, OR7E12P, RNASE3, RP13-33H18.1, AC055876.1, MISFA,
FAM187A, RP11-23J9.7, IFITM4P, RPL23AP53, NUP210P3, RP4-777O23.3, ACOT6, VPS11, GS1-259H13.13, ZNF512, MRPL46, PFN1P8, TMEM256, RP11-727A23.1, RP11-98L12.2, RP11-84A14.6, RP11-89K11.1, RP11-12A20.11, RP11-119D9.4, RP11-58C22.1, RP11-403F21.4, MBL3P, SPDYE18, TRBV27, GPN1,
LINC02881, CTD-2666L21.1, AK1, GLUD1P3, BTNL10P, GPR146, RP11-1223D19.2, OR7E47P, RP11-727A23.8, FAM90A2P, RP13-512J5.1, RP3-465N24.5, GPR55, PPP1R2, OR2A1, VXN, ZNF174, THAP3, BMS1P12, RP11-697N18.3, NDUFV2P1, RP11-643G16.4, PGA5, GPR79P, DEFB109A,
NPPA, RCN1P2, RP11-106M3.2, TBC1D26, PIK3R6, RP11-1221G12.2, C16orf46, GLUD1P6, AC027682.1, AC010547.9, PRSS51, TDH, SHISA6, INHCAP, ULK4P1, LMO7DN, RP11-50E11.2, HMGN2P28, ANOS2P, RP1-37E16.12, RP11-27I1.4, RP11-96L14.7, YTHDF3, SPAAR, RP11-472I20.5,
NAA60, GPR162, RPS21P4, KCTD14, HLA-J, TRGV5, CYP2G1P, ZNF57, EEF1DP2, RPS3AP34, RP11-104G3.2, RP11-134G8.6, RP11-605P22.1, CEP164P1, GCSHP3, ESRRAP2, RPL23AP51, OR6E1P, RP11-844P9.2, RP11-322E11.6, ANKRD62P1, RNASE2, RP11-262H14.11, E2F4, CR848007.2,
TRIM26BP, NINJ2, TP53TG3D, CCDC196, UBXN8, RP11-340E6.1, RP5-875O13.6, AC004381.8, ULK4P2, MYL6B, OR3A3, RP11-529I21.2, RP11-100G15.10, ADAM21, RP3-511B24.5, RP11-244K5.6, KIZ, RP11-213G2.1, AC144568.4, EEF1DP7, PTMAP4, IK, CTD-2207L17.1, ZCCHC18, RPL23AP34
